PMC7553275-ppat.1008851.s008.xlsx-DWN HS Genes overlap-Unique To Duodenum MAP3K14
Homo sapiens, Enrichr library Rummagene kinases

Study: PMC7553275
Set type: gene sets mined from supplementary tables of open-access papers
Resource: https://rummagene.com/

Genes (242):
ABHD6, ABITRAM, ACO2, ACOT13, ACSS1, ADCY3, AFG1L, AGMAT, ALAD, ALDOB, ALG11, AMFR, AMIGO1, ANO4, AP4S1, APPL1, ARRDC4, ATG5, ATPAF1, ATRN, BCDIN3D, BCL2L14, BCL2L15, BRF2, BTBD9,
CALML4, CAP1, CARD6, CCDC121, CCDC127, CCL28, CCNG1, CCT4, CCT5, CD36, CD99L2, CES2, CFI, CHURC1, CLP1, CLRN3, CMTR2, CNIH4, CNOT7, COPS4, CP, CPQ, CSDE1, CSMD2, CUL3,
DARS1, DHFR, DHFR2, DIPK1A, DISP1, DNAJC13, DPP4, EEF1A1, EEF1A1P5, EGFR, EGLN1, ENKUR, ENPP3, ERICH5, ERMAP, ESCO2, ETFRF1, F8, FABP2, FAM217B, FAN1, FBH1, FILIP1L, FKTN, FNTA,
FOLH1, FOLH1B, FRK, FTH1, FUT8, FYCO1, GALNT4, GLE1, GNA12, GNPAT, GPAM, GPATCH11, GRK6, GUCY2C, HACD3, HECTD3, IFNE, INTS8, IPO5, KBTBD4, KCNAB2, KIAA0513, KIAA1143, KPNB1, KRCC1,
LASP1, LCMT2, LEO1, LRP5, LRRC20, LRRCC1, LYRM1, LYRM7, LZIC, LZTS3, MAN2B1, MAPKAPK3, MATN2, MBNL3, ME2, MEP1A, MFAP3, MIEF1, MMAA, MOCS2, MT1X, MT2A, MTRF1L, MYO5B, NAT1,
NAT2, NATD1, NCOA5, NIBAN1, NIPAL1, NIPAL2, NKAPD1, NLRX1, NOMO1, NOMO2, NOMO3, OAT, OLA1, OXSM, PAIP2, PARP1, PCM1, PEX1, PEX11A, PFKFB4, PLBD1, PLCL2, PM20D2, POC1B-GALNT4, POF1B,
POFUT1, POT1, PPP1R9A, PPP4R3B, PRLR, PRX, PSEN1, PTER, RAB8A, RAD50, RALB, RB1CC1, RBBP9, RBL2, RBMX, REG1A, REG1B, RIMKLA, RIOK2, RNF20, RNF40, SAMD9L, SAP30L, SCAMP5, SELENOP,
SENP8, SERPINB3, SERPINB4, SGPP2, SLC11A2, SLC2A2, SLC3A1, SLC45A3, SLC46A1, SLFN5, SMAP1, SMG8, SMIM31, SNX2, SNX6, SNX7, SNX8, SOS2, STARD7, STRADB, SYTL5, TDRD7, TFDP2, THRB, TLR3,
TLR5, TMEM102, TMEM117, TMEM184C, TMEM250, TNFSF10, TNFSF15, TOMM40L, TRIM44, TSLIG3A, TTC27, TXLNG, TXNIP, UCK2, UGT2B10, UGT2B11, UGT2B15, UGT2B17, UGT2B28, UGT2B4, UGT2B7, URB2, USO1, VNN1, VPS51,
VSNL1, VTA1, VWA5A, WASHC5, WDR5, ZBTB37, ZBTB39, ZC3H14, ZC3H15, ZCRB1, ZFTA, ZFYVE9, ZHX3, ZMYND11, ZNF180, ZNF24, ZNF45
